Organism: Mus musculus
Source: miEAA, GO Annotations indirect mature

microRNAs (1):
- mmu-miR-741-3p

microRNA set: 3-oxo-5-alpha-steroid 4-dehydrogenase activity (GO:0003865)
